Organism: Caenorhabditis elegans
Source: Alliance of Genome Resources disease annotations
Evidence codes: IEA electronic annotation

Associated genes (1):
- chc-1 (putative clathrin heavy chain 1): implicated via orthology, IEA based on CLTC (Hsa)

Disease: autosomal dominant intellectual developmental disorder 56
An autosomal dominant intellectual developmental disorder that is characterized by global developmental delay, intellectual disability and in most cases hypotonia, delayed walking, poor fine motor skills, and poor or absent speech that has material basis in heterozygous mutation in the CLTC gene on chromosome 17q23.
Identifier: DOID:0080226
Synonyms: autosomal dominant mental retardation 56; CLTC-RELATED CONDITION; INTELLECTUAL DISABILITY, AUTOSOMAL DOMINANT 56; MRD56
Parent terms: is a autosomal dominant intellectual developmental disorder
